# positive regulation of integrin activation by cell surface receptor linked signal transduction

Organism: Sus scrofa
Source: Gene Ontology annotations
Aspect: biological process
Evidence codes: IEA electronic annotation

Any process that activates or increases the frequency, rate, or extent of integrin activation by cell surface receptor linked signal transduction. This can occur by increased affinity of an integrin for its extracellular ligands.

Genes annotated directly (1):
- CDH17 (cadherin 17): involved in, IEA

Identifier: GO:0033626
Synonyms: cell surface receptor linked signal transduction leading to integrin activation; cell surface receptor linked signal transduction leading to integrin complex activation
Parent terms: is a cell surface receptor signaling pathway; is a positive regulation of integrin activation
